gamma-aminobutyric acid:proton antiporter activity
Mus musculus, Gene Ontology annotations

Enables the transfer of a solute or solutes from one side of a membrane to the other according to the reaction: 4-aminobutanoate(out) + H+(in) = 4-aminobutanoate(in) + H+(out).

Identifier: GO:0140800
Parent terms: is a proton transmembrane transporter activity; is a gamma-aminobutyric acid transmembrane transporter activity; is a secondary active monocarboxylate transmembrane transporter activity; is a amino acid:monoatomic cation antiporter activity
Aspect: molecular function
Evidence codes: IDA direct assay; IEA electronic annotation; ISO sequence orthology; ISS sequence or structural similarity

Genes annotated directly (1):
- Slc32a1 (solute carrier family 32 (GABA vesicular transporter), member 1): enables, IDA PMID:16701208; IDA PMID:26912364; IDA PMID:27601664; IDA PMID:9395291; 3 more
